mitochondria-nucleus signaling pathway
Sus scrofa, Gene Ontology annotations

The series of molecular signals that forms a pathway of communication from the mitochondria to the nucleus and initiates cellular changes in response to changes in mitochondrial function.

Identifier: GO:0031930
Synonyms: mitochondria-nucleus signal transduction; mitochondrial signaling pathway; mitochondrial signalling pathway; retrograde response
Parent terms: is a intracellular signal transduction
Aspect: biological process
Evidence codes: IEA electronic annotation

Genes annotated directly (1):
- SLC25A33 (solute carrier family 25 member 33): involved in, IEA
